Organism: Homo sapiens
Source: Alliance of Genome Resources disease annotations
Evidence codes: IAGP association of genotype and phenotype; IEA electronic annotation

Associated genes (21):
- SSPOP (SCO-spondin, pseudogene): implicated via orthology, IEA based on sspo (Dre)
- SLC6A9 (solute carrier family 6 member 9): implicated via orthology, IEA based on slc6a9 (Dre) | implicated, IAGP
- DNAH10 (dynein axonemal heavy chain 10): implicated via orthology, IEA based on dnah10 (Dre)
- KIF6 (kinesin family member 6): implicated via orthology, IEA based on kif6 (Dre)
- ODAD3 (outer dynein arm docking complex subunit 3): implicated via orthology, IEA based on odad3 (Dre)
- ZMYND10 (zinc finger MYND-type containing 10): implicated via orthology, IEA based on zmynd10 (Dre)
- SLC39A8 (solute carrier family 39 member 8): implicated via orthology, IEA based on slc39a8 (Dre)
- PTK7 (protein tyrosine kinase 7 (inactive)): implicated via orthology, IEA based on ptk7a (Dre)
- DPY19L2 (dpy-19 like 2): implicated via orthology, IEA based on dpy19l1l (Dre)
- DNAAF1 (dynein axonemal assembly factor 1): implicated via orthology, IEA based on dnaaf1 (Dre)
- PRMT5 (protein arginine methyltransferase 5): implicated via orthology, IEA based on Prmt5 (Mmu)
- DPY19L2P1 (DPY19L2 pseudogene 1): implicated via orthology, IEA based on dpy19l1l (Dre)
- PTPN11 (protein tyrosine phosphatase non-receptor type 11): implicated via orthology, IEA based on Ptpn11 (Mmu)
- PPP2R3B (protein phosphatase 2 regulatory subunit B''beta): implicated via orthology, IEA based on ppp2r3b (Dre)
- DPY19L2P2 (DPY19L2 pseudogene 2): implicated via orthology, IEA based on dpy19l1l (Dre)
- DPY19L1 (dpy-19 like C-mannosyltransferase 1): implicated via orthology, IEA based on dpy19l1l (Dre)
- RUNX3 (RUNX family transcription factor 3): implicated via orthology, IEA based on Runx3 (Mmu)
- MBTPS1 (membrane bound transcription factor peptidase, site 1): implicated via orthology, IEA based on Mbtps1 (Mmu)
- KIF7 (kinesin family member 7): implicated via orthology, IEA based on kif7 (Dre)
- ADGRG6 (adhesion G protein-coupled receptor G6): implicated via orthology, IEA based on Adgrg6 (Mmu)
- KATNB1 (katanin regulatory subunit B1): implicated via orthology, IEA based on katnb1 (Dre)

Disease: idiopathic scoliosis
A scoliosis with no known cause.
Identifier: DOID:0060250
Parent terms: is a scoliosis
